# TORC2 complex

Organism: Homo sapiens
Source: Enrichr library Jensen COMPARTMENTS
Set type: proteins located in a subcellular compartment
Resource: http://compartments.jensenlab.org/

Genes (9):
- MAPKAP1 (MAPK associated protein 1)
- MLST8 (MTOR associated protein MLST8)
- MTOR (mechanistic target of rapamycin kinase)
- PRR5 (proline rich 5)
- PRR5L (proline rich 5 like)
- RICTOR (RPTOR independent companion of MTOR complex 2)
- SESN2 (sestrin 2)
- SESN3 (sestrin 3)
- TTI1 (TELO2 interacting protein 1)
